# PMC7960025-6678531.f1.docx-0-HOXA13 HOXA13

Organism: Homo sapiens
Source: Enrichr library Rummagene transcription factors
Set type: gene sets mined from supplementary tables of open-access papers
Resource: https://rummagene.com/

Genes (19):
LMBR1 KAT6B IHH HOXD13 LIFR P3H1 LEMD3 KIF7 HPGD IDS LBR IDUA AFF3 LFNG IFITM5 KIF22 IFT122 LGI4 HSPG2

Study: PMC7960025
